GO term: aggresome
Species: Gallus gallus
Database: Gene Ontology annotations
Description: An inclusion body formed by dynein-dependent retrograde transport of an aggregated protein on microtubules.
Identifier: GO:0016235
Parent terms: is a inclusion body
Aspect: cellular component
Evidence codes: IBA biological aspect of ancestor; IEA electronic annotation

Genes annotated directly (2):
- TRIM37 (tripartite motif containing 37): is active in, IBA | located in, IEA
- SQSTM1 (sequestosome 1): is active in, IBA | located in, IEA

Genes annotated directly: located in, IEA (5):
- EPS15 (epidermal growth factor receptor pathway substrate 15)
- PARK2 (parkin RBR E3 ubiquitin protein ligase)
- PSEN1 (presenilin 1)
- RNF32 (ring finger protein 32)
- UBQLN1 (ubiquilin 1)
